PMC9826152-LIV-42-2442-s001.docx-3-UP In PtenΔ Δ Rescued Downwards In 78PtenΔ Δ
Homo sapiens, Enrichr library Rummagene signatures

Study: PMC9826152
Set type: gene sets mined from supplementary tables of open-access papers
Resource: https://rummagene.com/

Labelled up (17):
ACYP2, ASF1B, CCDC51, CDC25A, CDKN1A, CHMP2B, DBR1, E2F7, HAUS8, HK2, MTMR11, PTGES, RAD1, RAD51AP1, RHOU, TRA2A, VOPP1
